Organism: Schizosaccharomyces pombe
Source: Gene Ontology annotations
Aspect: molecular function
Evidence codes: IBA biological aspect of ancestor; IEA electronic annotation

Genes annotated directly (2):
- pmc1: enables, IEA; IBA
- pmr1: enables, IEA; IBA

GO term: P-type calcium transporter activity
Enables the transfer of a solute or solutes from one side of a membrane to the other according to the reaction: ATP + H2O + Ca2+(in) = ADP + phosphate + Ca2+(out).
Identifier: GO:0005388
Synonyms: ATP-dependent calcium transmembrane transporter activity; calcium transmembrane transporter activity, phosphorylative mechanism; calcium transporting ATPase activity; calcium-transporting ATPase activity
Parent terms: is a calcium ion transmembrane transporter activity; is a P-type ion transporter activity; is a ATPase-coupled monoatomic cation transmembrane transporter activity
